Set: histone acetyltransferase complex (GO:0000123)
Species: Caenorhabditis elegans
Database: WormEnrichr library GO Cellular Component GeneRIF
Set type: genes linked to the term through PubMed papers that mention both

Genes (10):
- sumv-1 (Protein sumv-1)
- hcf-1 (Host cell factor homolog hcf-1)
- mys-2 (Histone acetyltransferase)
- mys-1 (Histone acetyltransferase Tip60 homolog)
- prmt-5 (Protein arginine N-methyltransferase 5)
- ekl-1 (Tudor domain-containing protein)
- pha-4 (Defective pharyngeal development protein 4)
- elpc-1 (Elongator complex protein 1)
- htz-1 (Histone H2A.V)
- elpc-3 (Elongator complex protein 3)
